Gene set: negative regulation of myeloid leukocyte mediated immunity
Species: Homo sapiens
Database: Harmonizome dataset GO Biological Process Annotations
Description: Any process that stops, prevents, or reduces the frequency, rate, or extent of myeloid leukocyte mediated immunity. (Gene Ontology, GO_0002887)
Link: http://amigo.geneontology.org/amigo/term/GO:0002887
Set type: biological process
Association: gene-biological process associations from curated gene annotations
Measurement: association by literature curation

Genes (7):
- RABGEF1 (RAB guanine nucleotide exchange factor 1)
- CCR2 (C-C motif chemokine receptor 2)
- BCR (BCR activator of RhoGEF and GTPase)
- ABR (ABR activator of RhoGEF and GTPase)
- HMOX1 (heme oxygenase 1)
- CD300A (CD300a molecule)
- FOXF1 (forkhead box F1)
